Organism: Mus musculus
Source: Alliance of Genome Resources curated wild-type expression
Aspect: anatomical structure

Genes expressed here (8):
- Cntn5 (contactin 5): (TS28, immunohistochemistry) PMID:28346043
- Fezf2 (Fez family zinc finger 2): (TS27, knock-in reporter) PMID:23144223; (TS27, knock-in reporter) PMID:23818142; 1 more
- Gad1 (glutamate decarboxylase 1): (TS26, RNA in situ) PMID:22627282
- Lpar1 (lysophosphatidic acid receptor 1): (TS28, RNA in situ) PMID:9717712
- Mir137 (microRNA 137): (TS20, RNA in situ) PMID:30578296; (TS27, RNA in situ) PMID:30578296
- Rtl1 (retrotransposon Gaglike 1): (TS27, immunohistochemistry) PMID:33484574
- Satb2 (special AT-rich sequence binding protein 2): (TS27, knock-in reporter) PMID:23144223; (TS28, knock-in reporter) PMID:23144223
- Sema6a (sema domain, transmembrane domain (TM), and cytoplasmic domain, (semaphorin) 6A): (TS25, immunohistochemistry) PMID:19063725

Structure: cerebral peduncle
Identifier: EMAPA:38152
Parent terms: part of midbrain
